microRNA set: AGAAAUG
Species: Homo sapiens
Database: miEAA, miRBase Seed family mature

microRNAs (1):
hsa-miR-5680
